positive regulation of signaling receptor activity
Homo sapiens, miEAA, miRPathDB GO Biological process mature

microRNAs (5):
hsa-miR-152-3p, hsa-miR-181a-5p, hsa-miR-223-3p, hsa-miR-29b-3p, hsa-miR-4495
